Phenotype: reactive type II pneumocyte hyperplasia
Species: Mus musculus
Database: Mouse Genome Informatics, Mammalian Phenotype annotations of single-gene genotypes
Description: alteration to type II pneumocytes following lung injury that results in increased numbers of these cells occurring in clusters and having morphological alterations including: cuboidal shapes, increased nucleocytoplasmic ratio, enlarged nuclei, prominent nucleoli, and various alterations in their nuclear chromatin
Identifier: MP:0031238
Synonyms: reactive alveolar type II cell hyperplasia
Parent terms: is a increased type II pneumocyte number

Genes whose perturbation gives this phenotype (1):
- Copa (coatomer protein complex subunit alpha): Copa<tm1.1Shum>/Copa<+> PMID:32198142
